GO term: JUN kinase activity
Species: Bos taurus
Database: Gene Ontology annotations
Description: Catalysis of the reaction: JUN + ATP = JUN phosphate + ADP. This reaction is the phosphorylation and activation of members of the JUN family, a gene family that encodes nuclear transcription factors.
Identifier: GO:0004705
Synonyms: JNK
Parent terms: is a MAP kinase activity
Aspect: molecular function
Evidence codes: IBA biological aspect of ancestor

Genes annotated directly (2):
- MAPK10 (mitogen-activated protein kinase 10): enables, IBA
- MAPK9 (mitogen-activated protein kinase 9): enables, IBA
